Regulator: ELL (elongation factor for RNA polymerase II)
Species: Homo sapiens
Database: RegNetwork

Targets (11):
- BAX (BCL2 associated X, apoptosis regulator)
- CDKN1A (cyclin dependent kinase inhibitor 1A)
- E2F1 (E2F transcription factor 1)
- EAF1 (ELL associated factor 1)
- EAF2 (ELL associated factor 2)
- HNRNPU (heterogeneous nuclear ribonucleoprotein U)
- MDM2 (MDM2 proto-oncogene)
- POLR2A (RNA polymerase II subunit A)
- SNF8 (SNF8 subunit of ESCRT-II)
- TFPT (TCF3 fusion partner)
- TP53 (tumor protein p53)
